# PAX3 (paired box 3)

Organism: Homo sapiens
Source: ChEA3 tissue library, endocrine glands
Content: genes co-expressed with the factor in samples of this tissue

Co-expressed genes (300):
OR8B6P, RP11-560B16.5, PCDHB17P, GARIN1B, GNMT, SPO11, OR13C3, RP11-366M4.17, RPS3AP1, HERC2P7, RP11-123M21.2, RP11-138H8.4, RPS24P17, RP13-580B18.2, RP11-1072N2.2, RPL12P34, OR3A1, HMGA1P3, ENSAP1, AC098831.4, HORMAD2, MTMR8, OR8B7P, DRGX, SLC8A3,
RP3-514P16.1, GABARAPL3, HNRNPA3P12, HSPD1P11, CXorf58, FHP1, DDX50P2, ACTG1P19, RP11-467L19.8, SYNGR4, RP11-295H24.3, RP11-603B24.1, PRG4, RPS15AP12, RPL23AP62, DNMT3L, RANP4, SMC1B, RP5-1107A17.2, RP11-266L9.1, DNAJC5G, DBNDD1, RPL23AP28, FAUP2, MGAT4EP,
RP11-6B6.3, RP11-129B9.1, RP3-399J4.2, RP11-65N13.6, SPATA22, DRC7, HOXD10, RP11-277P12.6, NPM1P35, TPI1P1, PCDHB5, TCP11, PXDNL, RLN2, TNNI3K, RAD51AP2, AC108039.1, RPSAP18, RPS24P13, TPM3P9, SUGT1P2, RP11-567M21.3, LAMB4, RPS4XP9, CYLC2,
PAGE2B, PCDHB18P, SHC1P2, RPL6P25, CCR6, ZDHHC22, DDX50, RP11-149F8.3, FMNL1, RP11-177B4.1, RUNX3, RP11-257K9.8, TMEM39A, BACH2, ANP32BP3, SVOP, RP11-349N19.2, CFAP210, ACSM6, RBM8B, BEST2, RP11-307L3.2, AL592183.1, AC008686.1, FBXO45,
CKLF-CMTM1, UBTFL9, TEN1, REEP1, CACNG2, HORMAD1, TERB1, RPL23AP24, SLC22A3, AL928654.7, AL360294.1, AC115617.2, TP73, FH, H2AC1, IL12B, MTND1P32, AXDND1, CFAP410, C22orf46P, NANOGP1, TEN1-CDK3, ARHGAP42P5, TBX6, RPL5P12,
ARSG, MCTS2, SUN3, DNAJC21, RP1-89D4.1, PRAME, AC009487.6, BCAT2, B4GAT1, DCAF4L2, TAFA3, LUZP4, LINC00933, DUX4L19, TRIM16, AADAT, RPSAP29, CH17-5A7.1, TMEM109, CABP4, IL10, LRRC37A9P, DNAH3, GABRP, CCNB1IP1,
LINC03042, SLC6A20, RP5-890O15.3, EGLN3, RP11-592N21.1, FHIT, ZNF354C, RP11-43P5.1, CCDC28A-AS1, TFB1M, PRR16, TPM4P1, RRP1B, KLRK1, RPS6P21, ANGPT4, FLG2, RP11-680E19.1, NEIL2, CLN8, RP5-828K20.1, LRRC46, ADH6, SEC11A, C3orf18,
AC026248.1, SRGAP1, RP11-29O13.1, NCR1, SCN11A, APOBEC3G, RPGRIP1, IL40, SKOR1, RP11-462B18.1, POLL, PNPLA5, SCGB2A2, CTB-159G17.4, SLC25A48, LYPD4, RPSAP53, SPEF2, SUSD5, SH2D1B, PHAX, FADS6, CPAP, CALM2P2, BUB1,
DNAL1, OTC, APELA, VIL1, RP11-290O12.1, RPS6KL1, G6PC1, C19orf67, AC073055.2, CHST5, RP11-290L7.5, RPSAP74, RBFOX3, REG3A, RP11-1113L8.6, GALNT4, PRRG3, RPL12P4, FGF23, LPAR4, ARGFXP2, NPAP1P3, TTL, GPR85, GALK2,
IFT88, BCOR, RPL31P2, PCDHGA10, TBC1D3P2, PMS2P9, FAM133A, C10orf95, NANOS3, TP63, SOHLH2, FLRT1, SALL4, HTATSF1P1, C1QBP, RP1-27O5.3, RP11-113I24.1, MAGEA11, DIS3L, ARHGEF26, GTF3C2, SEPTIN12, FZD7, GP2, MIXL1,
UBTFL11, RPL12P13, CREG2, SSR1, MYOG, PDGFA, GVQW1, DDX4, EXOSC6, ANKRD16, RGPD3, KCNK10, CNKSR2, RP11-312J18.5, KCNJ15, TEX11, AC104389.2, RASGEF1B, ANXA13, AC000367.1, LRRC34, CYSRT1, RP11-492D6.3, RP3-499B10.3, WASH4P,
GMFB, HEATR3, ST13P5, ZGLP1, PIGH, PLD5, KCNMB1, FAABTP, RP11-941H19.1, RP11-294C11.10, MOGAT3, YWHAQP5, FBXO47, UCKL1, CHMP4B, RP11-473P24.2, AC006335.11, ZNF280C, CCDC158, ZNF490, PKP2, RP11-307P22.1, PHACTR1, HMGN1P14, AC006509.7
